(S)-AMPA
Homo sapiens, DSigDB

Evidence: ChEMBL activity

Targets (3):
- CYP2C19 (cytochrome P450 family 2 subfamily C member 19): Potency 2511.9 nM; AC50 2511.89 nM
- CYP2C9 (cytochrome P450 family 2 subfamily C member 9): AC50 10000.0 nM; Potency 10000.0 nM
- CYP2D6 (cytochrome P450 family 2 subfamily D member 6 (gene/pseudogene)): AC50 15848.9 nM; Potency 15848.9 nM
